# CD8+ T Cell, spleen

Organism: Homo sapiens
Source: Human Reference Atlas ASCT+B tables
Organ: spleen
References: O’Malley, Dennis P., Tracy I. George, Attilio Orazi, and Susan L. Abbondanzo. 2009. Benign and Reactive Conditions of Lymph Node and Spleen. American Registry of Pathology. https://doi.org/10.55418/9781933477060.; https://doi.org/10.55418/9781933477060.; https://doi.org/10.1186/s13059-019-1906-x; https://doi.org/10.1126/sciimmunol.aau6085

Gene markers (3):
CD3+, CD4-, CD8a+

Protein markers (3):
- CD3+
- CD4-
- CD8+

Located in: Splenic Cord; Inner PALS; Outer PALS
